Organism: Homo sapiens
Source: ChEA3 tissue library, retina
Content: genes co-expressed with the factor in samples of this tissue

Co-expressed genes (299):
GPR161, AGPAT4, FOXN4, ZFTA, TRIM45, SCUBE3, PTF1A, CCNA1, HMGCR, TUBB, TEKT2, TUBA1A, MACROH2A2, NKAIN1, RNF10P1, MTMR9LP, CNIH2, RP13-685P2.8, LRRC55, TFAP2D, GAP43, FGFBP3, KLF7, RFPL4B, POU6F2,
TMEM131L, KDM2B, STMN2, HMGCS1, MLN, COL9A1, NHLH2, BCL7A, ZHX2, POU4F3, CNR1, S1PR3, RP11-248C1.3, LGR5, TENM3, ACAT2, ATOH7, TAC1, CUX2, GAB2, NASP, ZNF697, STX7, ZNF311, NUP210P3,
FAR2, NAA40, MAP4K4, RNF175, CTC-278L1.1, EFNA3, CPAP, NAGK, BHMT, SLIT1, ATP6V1B1, ATXN7L2, TMEM169, TMSB15A, EBF3, GAL3ST4, P2RX3, PRSS45P, MIR1915HG, RP11-551L14.8, SPSB4, IRX2, SLC18A2, POU2F2, NSG1,
RBM17, PAX6, NEK3, DLX1, ISL1, FNBP1L, LPAR2, TOX, CHRNB3, ISLR2, ENKUR, TEKT1, ARHGAP21, WASF1, MSANTD2, NPPA, RIMS3, GREB1, SAA3P, STMN1, FNDC5, XPR1, CEP41, DTX4, E2F8,
MAPK15, PRSS46P, ODF2, ELAVL4, LRRN3, CCNL2, CHD4, TRIM71, SCHIP1, HCN3, PLEKHG4B, KLHL1, TUBB2B, MEX3A, FXYD6, MTNR1A, CACNB3, COL2A1, PLXNC1, SIT1, SDK1, FKBP1B, MARCKSL1, CXCR4, CAVIN4,
LMNB1, CACNG4, SLC10A7, RP11-385J1.3, SPAG17, THBS3, FSTL4, CNOT10, CIMIP1, MICAL1, EPHA5, ZBTB12, PGM2L1, DRAXIN, FYN, POU3F1, PBX2, IRX4, HNRNPA1L2, ADAM11, SMIM18, LRRC66, SLC6A2, MSH5-SAPCD1, TMEM218,
RP11-22B23.2, NWD2, ZIC2, SMARCD1, TMEFF1, SQLE, AGER, RP13-685P2.7, PHTF1, PRPH, DPYSL5, LGR6, HDAC2, CALM2, POU4F2, MSANTD3-TMEFF1, NDST4, TENM4, USP24, NPY5R, SCN3A, JAKMIP2, CCDC34, WDR48, FAM131B,
ELAVL2, SLIT2, NXF4, PLEKHG1, UBTD2, STRIP1, INSRR, TDRD10, HMGB3, PDE7A, SEMA6C, TRIM46, TFDP2, HEY1, SOX11, SKIDA1, PRSS42P, CYP2R1, SLC7A3, OR7E7P, CDC7, ADGRA1, CGN, SMAD1, TRIM24,
NECAB2, EBF1, GLYATL1P2, TMEM178A, RSPH9, ANKRD50, KIF15, P2RY12, RPL31P54, VASH2, ZNF618, SBK1, KCNMB4, AC068134.10, KCNMB2, CBLN2, SESTD1, ADGRA3, BARHL2, PTPRO, DNMT3B, HNRNPA1, RP11-599J14.2, PANX1, ADAM1A,
ARHGAP19, ERV3-1, FZD5, CATSPER4, ZBTB39, DNAI1, KCNE5, RUSC1, HNRNPA0, MLLT11, ZSCAN9, C14orf132, TSTD2, CCDC112, HS3ST5, H2BW2, TSC1, GNG2, REEP1, E2F5, SMTNL1, NSD2, DNAH10OS, SEPHS1, FXYD6-FXYD2,
CRYGEP, LDLRAD3, FAM107B, NSUN5P1, ZC2HC1A, VANGL2, PABPN1, DYNC1I2, UPF3A, RP11-166N6.3, BUD13, ENPP7P2, FBN3, RP11-166N6.1, MYB, ADGRL2, SCN11A, EZH2, TMTC2, CCDC14, HCRT, SOX2, IGLV7-46, RP11-524C21.1, GALNT8,
PPP1R14C, RBM4B, TMSB15B, MAPK8, ZNF300, FGF19, ZNF827, POLB, RP11-667M19.9, ATAT1, DLL1, TP53I11, PRRT2, NHLH1, METAP1D, PLEKHO1, WDR27, CEP170, PCGF3, CRABP1, SNCA, RP11-96L14.8, DMTF1, GBA1LP

Transcription factor: GLI1 (GLI family zinc finger 1)
